# tRNA metabolic process

Organism: Mus musculus
Source: Gene Ontology annotations
Aspect: biological process
Evidence codes: IBA biological aspect of ancestor; IEA electronic annotation

The chemical reactions and pathways involving tRNA, transfer RNA, a class of relatively small RNA molecules responsible for mediating the insertion of amino acids into the sequence of nascent polypeptide chains during protein synthesis. Transfer RNA is characterized by the presence of many unusual minor bases, the function of which has not been completely established.

Genes annotated directly (4):
- Dalrd3 (DALR anticodon binding domain containing 3): involved in, IEA
- Dtd1 (D-tyrosyl-tRNA deacylase 1): involved in, IBA
- Dtd2 (D-tyrosyl-tRNA deacylase 2): involved in, IBA
- Rars2 (arginyl-tRNA synthetase 2, mitochondrial): involved in, IEA

Further genes annotated to more specific terms (199):
Mtfmt, Pop7, Gm26174, Dars2, Rars1, Clp1, Elp5, Elp3, Tsen15, Gm25043, Mettl1, Pusl1, Aars2, Qrsl1, Ssb, Aars1, Cdkal1, Gon7, Trmt10b, Dph3, Sars2, Mettl8, Trmt9b, Gtpbp3, Fars2,
Dus4l, Thg1l, Vars1, Polr2f, Rpusd1, Exosc10, Tsen54, Yrdc, Wdr6, Rpp25l, Gars1, Trmt5, Rpusd2, Ears2, Osgepl1, Ftsj1, Nsun4, Nemf, Cars1, Elp1, Mars1, Ctu1, Polr2l, Mto1, Ddx1,
Pop5, Bcdin3d, Gm24687, Slfn8, Zcchc7, AI597479, Tyw5, Tsen34, Dars1, Nsun6, Trmo, Lrrc47, Rpp14, Ptcd1, Ankrd16, Pop4, Mettl2, Trmt1, Iars2, Qars1, Mocs3, Trmt44, Adat1, Pop1, Exosc3,
Rpp21, Eprs1, Trub2, Trmu, Yars2, Gm26351, Nsun2, Polr3a, Lcmt2, Qtrt2, Prorsd1, Hars1, Pus1, Lars1, Polr2e, Mpst, Elac2, Mars2, Lars2, Gm23916, Wars2, Gm26464, Sepsecs, Hars2, Pus10,
Qtrt1, Slc35f2, Urm1, Vars2, Cars2, Wars1, Ankzf1, Rprl2, Adat2, Rtcb, Polr3d, Tars1, Qtman, Exosc9, Trit1, Exosc2, Dus3l, Sars1, Tyw3, Pus7, Iars1, Pars2, Gm23984, Zbtb8os, Gm25863,
Alkbh1, Thumpd2, Adat3, Tyw1, Qng1, Elac1, Rprl3, Hsd17b10, Aarsd1, Trpt1, Nars1, Dus1l, Trmt1l, Rpp25, Rpp38, Elp4, Rpp40, Mettl6, Thumpd3, Dus2, Nat10, Kars1, Wdr4, Qtgal, Tarbp1,
Nars2, Osgep, Dtwd2, Trmt61a, Trmt112, Exosc8, Gm25661, Trdmt1, Rpph1, Trnt1, Alkbh8, Gm25694, Rpp30, Elp2, Gm24885, Kti12, Tyw2, Ctu2, Thada, Gatb, Trmt6, Farsb, Tprkb, Thumpd1, Tsen2,
Tars3, Trmt10a, Rtraf, Trmt13, Yars1, Tars2, Nsun3, Pyroxd1, Elp6, Slfn9, Dtwd1, Trmt10c, Gm22902, Gatc, Prorp, Rpusd4, Trub1, Akt1, Exosc7, Gm22811, Pus3, Cdk5rap1, Farsa, Gm24943

Identifier: GO:0006399
Synonyms: tRNA metabolism
Parent terms: is a RNA metabolic process
Child terms with annotated genes: tRNA processing (146); tRNA transcription (5); tRNA decay (11); tRNA aminoacylation (44); aminoacyl-tRNA metabolism involved in translational fidelity (13)
